# skeletal muscle satellite cell migration

Organism: Mus musculus
Source: Gene Ontology annotations
Aspect: biological process
Evidence codes: ISS sequence or structural similarity

The orderly movement of a skeletal muscle satellite cell from one site to another. Migration of these cells is a key step in the process of growth and repair of skeletal muscle cells.

Genes annotated directly (2):
- Rhoa (ras homolog family member A): involved in, ISS
- Rhoc (ras homolog family member C): involved in, ISS

Identifier: GO:1902766
Parent terms: is a cell migration
